autosomal dominant Robinow syndrome 3
Xenopus tropicalis, Alliance of Genome Resources disease annotations

A Robinow syndrome characterized by autosomal dominant inheritance of mesomelia, genital hypoplasia, and distinctive facial features comprising frontal bossing, prominent eyes, and a depressed nasal bridge that has material basis in heterozygous mutation in the DVL3 gene on chromosome 3q27.

Identifier: DOID:0060767
Synonyms: DRS3; DVL3-RELATED CONDITION
Parent terms: is a autosomal dominant disease; is a Robinow syndrome
Evidence codes: IEA electronic annotation

Associated genes (1):
- dvl3 (dishevelled segment polarity protein 3): implicated via orthology, IEA based on DVL3 (Hsa)
